# delta DNA polymerase complex

Organism: Xenopus tropicalis
Source: Gene Ontology annotations
Aspect: cellular component
Evidence codes: IBA biological aspect of ancestor; IEA electronic annotation

A multimeric DNA polymerase enzyme complex which differs in composition amongst species; in humans it is a heterotetramer of four subunits of approximately 125, 50, 68 and 12kDa, while in S. cerevisiae, it has three different subunits which form a heterotrimer, and the active enzyme is a dimer of this heterotrimer. Functions in DNA replication, mismatch repair and excision repair.

Genes annotated directly (3):
- pold1 (polymerase (DNA directed), delta 1, catalytic subunit): part of, IEA; IBA
- pold2 (polymerase (DNA directed), delta 2, accessory subunit): part of, IEA; IBA
- pold3 (polymerase (DNA-directed), delta 3, accessory subunit): part of, IEA; IBA

Identifier: GO:0043625
Synonyms: delta-DNA polymerase complex
Parent terms: is a DNA polymerase complex; is a nuclear protein-containing complex; part of nuclear replisome
